Organism: Homo sapiens
Source: Harmonizome dataset GO Biological Process Annotations 2025
Set type: biological process
Association: gene-biological process associations from curated gene annotations
Measurement: association by literature curation

Genes (8):
SLC36A4, SLC38A5, SLC36A1, SLC36A3, SFXN1, SLC1A4, SLC36A2, SLC38A3

Gene list: L-alanine transport
The directed movement of L-alanine, the L-enantiomer of 2-aminopropanoic acid, into, out of or within a cell, or between cells, by means of some agent such as a transporter or pore. (Gene Ontology, GO_0015808)
Link: http://amigo.geneontology.org/amigo/term/GO:0015808
